Organism: Homo sapiens
Source: Harmonizome dataset GWASdb SNP-Phenotype Associations
Set type: phenotype
Association: gene-phenotype associations by manual GWAS curation
Measurement: genetic association by data aggregation from genome-wide association and other genetic association studies

Genes (201):
HLA-DRA, NOTCH4, HLA-DPA1, DMD, TNPO3, STAT4, GALNT17, MIR99AHG, PSORS1C1, PTPRO, AGER, TNXB, CD247, TNIP1, HLA-DPB1, SLC24A4, HIP1, RELN, CDH12, FAT3, SOX5, HSPA1L, PRKCB, PAK1, WHR1,
PKNOX2, ETV1, HLA-DQB2, PTPRD, NALF1, TRPC4, IQGAP2, ZNF383, PDE9A, MSH5, DTD1, CMIP, GRB10, TSBP1, PTPRK, EPAS1, PRCP, YAP1, PRRC2A, KLHL25, RBFOX1, MMP8, MGAT5B, SLCO6A1, SLC7A1,
VPS13C, FMN1, PTPRG, RIMBP2, QRFPR, COMMD10, SIPA1L3, DIAPH3, LOC284379, TACC2, LUZP2, FGF14, SALL3, MATCAP2, OPCML, PCDH15, ANGPT4, CLSTN2, ALPK2, PIBF1, ZNF527, KRT82, MFSD1, UBE2Q2P1, PRKN,
LOC100129620, TNFSF12, GABRG3, CDH18, DYSF, ROR1, SMAD3, CNDP2, KIF26B, DGKQ, LRRN1, RBMS3, ASAP1, CSMD1, MSRA, ZNF423, PLCE1, SLIT3, TRMT11, WDR33, ZNF496, TFDP2, CACNA2D1, GPHN, LOC100287944,
KIF7, ZNF146, FLJ45872, PEX14, TMEM135, PTPRT, CD209, SFSWAP, EFNA5, APBB2, LMO7, CDKAL1, TPPP, GPR155, FGD4, ARMC9, TSPAN16, IRAK2, ASXL2, NOL10, CHODL, NPAS3, ZNF585A, ROBO2, C1QB,
CDYL2, SUSD3, CADPS2, FBXO32, PAK5, FOXP1, HPGDS, RALGAPA2, DPYSL3, LINC00486, C1orf87, STIM2, FRMD4A, TP63, LOC100507462, CREB5, REN, ABCD1, TENM1, KISS1, CELSR1, TMEM260, TSPAN9, MYOM2, CHN2,
AIRE, COL23A1, CADPS, LGMN, PTPRN2, IL12RB2, PDZD8, STK3, DAB1, TTLL11, PRMT3, EGFEM1P, AFDN, TNIK, TRIM23, NUB1, TGFB2, TBXT, GTPBP8, CHL1, KCNK9, ACSS1, KIN, GRID2, ASTN2,
LPP, LASP1, BCAP31, DPP10, TTC27, NKAIN2, NAA16, CABS1, BMPER, TICRR, PALLD, COL4A2, BICC1, ANK2, CFAP43, NSRP1, AMPH, HLX, NDUFA10, LIPC, CARD6, GRAMD1B, PIK3R3, MAST2, DDIAS,
SLC44A4

Gene set: abnormality of the ear
An abnormality of the ear. (Human Phenotype Ontology, HP_0000598)
Link: http://jjwanglab.org/gwasdb/gwasdb2/gwasdb2/go_trait/HP:0000598
